Organism: Homo sapiens
Source: miEAA, NPInter mature

microRNAs (253):
hsa-miR-100-5p, hsa-miR-106a-3p, hsa-miR-106b-3p, hsa-miR-1178-3p, hsa-miR-1197, hsa-miR-1255a, hsa-miR-1255b-2-3p, hsa-miR-1268a, hsa-miR-1268b, hsa-miR-1270, hsa-miR-1277-5p, hsa-miR-1285-5p, hsa-miR-129-2-3p, hsa-miR-129-5p, hsa-miR-1298-5p, hsa-miR-1304-3p, hsa-miR-130a-3p, hsa-miR-132-3p, hsa-miR-135b-5p, hsa-miR-136-3p, hsa-miR-138-1-3p, hsa-miR-138-2-3p, hsa-miR-139-3p, hsa-miR-140-3p, hsa-miR-141-3p,
hsa-miR-142-3p, hsa-miR-143-3p, hsa-miR-145-3p, hsa-miR-152-3p, hsa-miR-154-3p, hsa-miR-155-3p, hsa-miR-15b-5p, hsa-miR-16-1-3p, hsa-miR-181b-3p, hsa-miR-186-3p, hsa-miR-18a-3p, hsa-miR-18b-5p, hsa-miR-194-5p, hsa-miR-195-3p, hsa-miR-196b-3p, hsa-miR-1972, hsa-miR-199a-5p, hsa-miR-199b-5p, hsa-miR-19b-1-5p, hsa-miR-200a-5p, hsa-miR-200b-5p, hsa-miR-200c-3p, hsa-miR-202-3p, hsa-miR-204-3p, hsa-miR-2054,
hsa-miR-208a-3p, hsa-miR-20b-3p, hsa-miR-212-5p, hsa-miR-216a-3p, hsa-miR-217-5p, hsa-miR-218-1-3p, hsa-miR-22-3p, hsa-miR-221-3p, hsa-miR-224-5p, hsa-miR-23a-3p, hsa-miR-23b-3p, hsa-miR-23c, hsa-miR-25-3p, hsa-miR-2681-3p, hsa-miR-26b-3p, hsa-miR-27b-3p, hsa-miR-28-3p, hsa-miR-296-3p, hsa-miR-299-3p, hsa-miR-29a-5p, hsa-miR-29b-1-5p, hsa-miR-29b-2-5p, hsa-miR-300, hsa-miR-301a-3p, hsa-miR-302a-3p,
hsa-miR-302b-3p, hsa-miR-302d-3p, hsa-miR-302e, hsa-miR-3064-3p, hsa-miR-3065-3p, hsa-miR-30b-3p, hsa-miR-30d-3p, hsa-miR-30e-3p, hsa-miR-31-5p, hsa-miR-3120-3p, hsa-miR-3121-3p, hsa-miR-3129-5p, hsa-miR-3135a, hsa-miR-3139, hsa-miR-3144-5p, hsa-miR-3145-3p, hsa-miR-3148, hsa-miR-3156-5p, hsa-miR-3159, hsa-miR-3167, hsa-miR-3187-5p, hsa-miR-3199, hsa-miR-320b, hsa-miR-320c, hsa-miR-320d,
hsa-miR-323a-3p, hsa-miR-326, hsa-miR-330-3p, hsa-miR-335-3p, hsa-miR-337-3p, hsa-miR-338-3p, hsa-miR-33a-3p, hsa-miR-33b-3p, hsa-miR-340-5p, hsa-miR-342-3p, hsa-miR-346, hsa-miR-34a-3p, hsa-miR-34b-3p, hsa-miR-34c-5p, hsa-miR-363-5p, hsa-miR-3660, hsa-miR-3662, hsa-miR-3667-3p, hsa-miR-367-3p, hsa-miR-3685, hsa-miR-369-3p, hsa-miR-370-3p, hsa-miR-371a-3p, hsa-miR-372-3p, hsa-miR-373-3p,
hsa-miR-374a-3p, hsa-miR-374b-3p, hsa-miR-374c-5p, hsa-miR-375-3p, hsa-miR-376a-3p, hsa-miR-376b-3p, hsa-miR-376c-3p, hsa-miR-378a-5p, hsa-miR-379-3p, hsa-miR-381-3p, hsa-miR-382-5p, hsa-miR-384, hsa-miR-409-5p, hsa-miR-410-3p, hsa-miR-423-5p, hsa-miR-424-5p, hsa-miR-4262, hsa-miR-429, hsa-miR-4310, hsa-miR-4311, hsa-miR-4323, hsa-miR-4422, hsa-miR-4429, hsa-miR-4430, hsa-miR-4458,
hsa-miR-4482-3p, hsa-miR-449a, hsa-miR-449b-3p, hsa-miR-4500, hsa-miR-4518, hsa-miR-452-3p, hsa-miR-454-3p, hsa-miR-4540, hsa-miR-455-3p, hsa-miR-4644, hsa-miR-4646-5p, hsa-miR-4653-3p, hsa-miR-4659a-3p, hsa-miR-4659b-3p, hsa-miR-4662a-3p, hsa-miR-4666b, hsa-miR-4667-3p, hsa-miR-4668-3p, hsa-miR-4676-3p, hsa-miR-4684-5p, hsa-miR-4689, hsa-miR-4690-3p, hsa-miR-4695-3p, hsa-miR-4699-3p, hsa-miR-4705,
hsa-miR-4714-3p, hsa-miR-4716-3p, hsa-miR-4735-5p, hsa-miR-4760-3p, hsa-miR-4763-3p, hsa-miR-4772-3p, hsa-miR-4775, hsa-miR-485-3p, hsa-miR-487a-3p, hsa-miR-491-3p, hsa-miR-493-5p, hsa-miR-494-3p, hsa-miR-495-3p, hsa-miR-497-3p, hsa-miR-502-5p, hsa-miR-503-3p, hsa-miR-509-5p, hsa-miR-513b-5p, hsa-miR-5189-5p, hsa-miR-5195-3p, hsa-miR-5196-3p, hsa-miR-519d-3p, hsa-miR-520a-5p, hsa-miR-520b-3p, hsa-miR-520c-3p,
hsa-miR-520d-5p, hsa-miR-520e-3p, hsa-miR-526b-3p, hsa-miR-532-3p, hsa-miR-539-3p, hsa-miR-542-3p, hsa-miR-543, hsa-miR-548aa, hsa-miR-548ab, hsa-miR-548ah-3p, hsa-miR-548ak, hsa-miR-548am-3p, hsa-miR-548aq-3p, hsa-miR-548l, hsa-miR-548s, hsa-miR-548t-3p, hsa-miR-548w, hsa-miR-548y, hsa-miR-549a-3p, hsa-miR-550a-3p, hsa-miR-550b-2-5p, hsa-miR-554, hsa-miR-5571-3p, hsa-miR-5584-5p, hsa-miR-5585-3p,
hsa-miR-5586-3p, hsa-miR-5590-3p, hsa-miR-561-3p, hsa-miR-5680, hsa-miR-5684, hsa-miR-5688, hsa-miR-5787, hsa-miR-582-3p, hsa-miR-589-3p, hsa-miR-628-5p, hsa-miR-649, hsa-miR-6504-3p, hsa-miR-6510-5p, hsa-miR-655-3p, hsa-miR-660-3p, hsa-miR-665, hsa-miR-6719-3p, hsa-miR-6835-3p, hsa-miR-7-2-3p, hsa-miR-708-3p, hsa-miR-758-3p, hsa-miR-767-3p, hsa-miR-876-5p, hsa-miR-877-3p, hsa-miR-892c-3p,
hsa-miR-92a-1-5p, hsa-miR-92b-3p, hsa-miR-93-3p

microRNA set: OIP5-AS1
